Signature: lncRNA in canonical Wnt signaling and colorectal cancer
Species: Homo sapiens
Database: PTMsigDB
Category: WikiPathways pathway sites

Proteins with sites that go up (1):
- CTNNB1 (catenin beta 1): S33 up; T41 up; S37 up

Proteins with sites that go down (2):
- LEF1 (lymphoid enhancer binding factor 1): S166 down; T155 down
- TCF7L2 (transcription factor 7 like 2): T212 down; T201 down
